Organism: Homo sapiens
Source: miEAA, GO Annotations indirect mature

microRNAs (63):
hsa-miR-559, hsa-miR-199a-3p, hsa-miR-520c-3p, hsa-miR-6885-3p, hsa-miR-744-5p, hsa-miR-548j-5p, hsa-miR-4716-5p, hsa-miR-487a-5p, hsa-miR-548b-5p, hsa-miR-548c-5p, hsa-miR-193a-5p, hsa-miR-181a-5p, hsa-miR-16-5p, hsa-miR-548o-5p, hsa-miR-8054, hsa-miR-548ar-5p, hsa-miR-548au-5p, hsa-miR-15a-3p, hsa-miR-373-3p, hsa-miR-548ap-5p, hsa-miR-548aq-5p, hsa-miR-497-5p, hsa-miR-548k, hsa-miR-548w, hsa-miR-496,
hsa-miR-101-3p, hsa-miR-487b-5p, hsa-miR-196b-5p, hsa-miR-128-3p, hsa-miR-125a-5p, hsa-miR-210-3p, hsa-miR-548as-5p, hsa-miR-218-5p, hsa-miR-548bb-5p, hsa-miR-548am-5p, hsa-miR-1295a, hsa-miR-4717-5p, hsa-miR-548ak, hsa-miR-548d-5p, hsa-miR-132-3p, hsa-miR-4703-3p, hsa-miR-4781-3p, hsa-miR-548l, hsa-miR-5704, hsa-let-7c-5p, hsa-miR-548i, hsa-miR-548ae-5p, hsa-miR-144-3p, hsa-miR-181b-5p, hsa-miR-224-5p,
hsa-miR-99b-5p, hsa-miR-548ad-5p, hsa-miR-548ab, hsa-miR-99a-5p, hsa-miR-548a-5p, hsa-miR-548y, hsa-miR-548h-5p, hsa-miR-3188, hsa-miR-7852-3p, hsa-miR-548av-5p, hsa-miR-548ay-5p, hsa-miR-3140-3p, hsa-miR-100-5p

microRNA set: positive regulation of cytoplasmic translational initiation (GO:1904690)
